Organism: Mus musculus
Source: Alliance of Genome Resources disease annotations
Evidence codes: IEA electronic annotation

Associated genes (1):
- Atp5f1a (ATP synthase F1 subunit alpha): implicated via orthology, IEA based on atp5f1a (Dre)

Disease: mitochondrial complex V (ATP synthase) deficiency nuclear type 4
A mitochondrial complex V (ATP synthase) deficiency that has material basis in mutation in the ATP5F1A gene on chromosome 18q21.1.
Identifier: DOID:0060333
Synonyms: MC5DN4; mitochondrial complex V (ATP synthase) deficiency, ATP5A1 type; mitochondrial complex V (ATP synthase) deficiency, encephalopathic, ATP5A1 type
Parent terms: is a mitochondrial complex V (ATP synthase) deficiency
Child terms with annotated genes: mitochondrial complex V (ATP synthase) deficiency nuclear type 4A (1); mitochondrial complex V (ATP synthase) deficiency nuclear type 4B (1)
